Phenotype: abnormal protein localization to kinetochore during mitotic interphase
Species: Schizosaccharomyces pombe
Database: PomBase single-locus phenotype annotations
Description: A cell phenotype observed in the vegetative growth phase of the life cycle in which the localization of a protein to the kinetochore of a chromosome is abnormal during interphase of the mitotic cell cycle.
Identifier: FYPO:0007174
Synonyms: abnormal protein localisation to kinetochore during interphase during vegetative growth
Parent terms: is a abnormal protein localization to kinetochore during vegetative growth
Child terms with annotated genes: abolished protein localization to kinetochore during mitotic interphase (1)

Genes whose perturbation gives this phenotype (2):
- plo1 (Polo kinase Plo1): plo1-cnp3C-TEV (fusion_or_chimera, Not assayed or wild type, microscopy) PMID:28497540
- spc7 (outer kinetochore KNL network protein, KNL-1 family member, blinkin, Spc7): spc7-12E (amino_acid_mutation, Not assayed or wild type, microscopy) PMID:22660415

Further genes annotated to more specific terms (1):
bub1
